Organism: Candida parapsilosis CDC317
Source: Gene Ontology annotations
Aspect: biological process
Evidence codes: IEA electronic annotation

Genes annotated directly: acts upstream of or within, IEA (5):
- CPAR2_205130 (ubiquitin-specific protease)
- CPAR2_603430 (ubiquitin-protein ligase)
- CPAR2_806460 (proteasome regulatory particle lid subunit)
- RAD6 (E2 ubiquitin-conjugating protein)
- UBP6 (ubiquitin-specific protease)

Further genes annotated to more specific terms (7):
- CDH1 (Cdh1p)
- CPAR2_400830 (putative ubiquitin-protein ligase)
- CPAR2_601390 (uncharacterized protein)
- CPAR2_701190 (phosphatidylinositol-3-phosphate-binding ubiquitin-protein ligase)
- CPAR2_802090 (uncharacterized protein)
- UBC4 (E2 ubiquitin-conjugating protein)
- YUH2 (Yuh2p)

GO term: proteasome-mediated ubiquitin-dependent protein catabolic process
The chemical reactions and pathways resulting in the breakdown of a protein or peptide by hydrolysis of its peptide bonds, initiated by the covalent attachment of ubiquitin, and mediated by the proteasome.
Identifier: GO:0043161
Synonyms: proteasomal pathway; proteasomal ubiquitin-dependent protein breakdown; proteasomal ubiquitin-dependent protein catabolic process; proteasomal ubiquitin-dependent protein catabolism; proteasomal ubiquitin-dependent protein degradation
Parent terms: is a ubiquitin-dependent protein catabolic process; is a proteasomal protein catabolic process
Child terms with annotated genes: anaphase-promoting complex-dependent catabolic process (3); SCF-dependent proteasomal ubiquitin-dependent protein catabolic process (1); ubiquitin-dependent protein catabolic process via the N-end rule pathway (1); cytoplasm protein quality control by the ubiquitin-proteasome system (2)
